Disease: X-linked chondrodysplasia punctata 1
Species: Xenopus tropicalis
Database: Alliance of Genome Resources disease annotations
Description: A chondrodysplasia punctata that is characterized by maxillary hypoplasia, stippled chondrodystrophy, flat nasal tip and short columella, and that has material basis in a mutation in the ARSE gene on chromosome Xp22.
Identifier: DOID:0060292
Synonyms: ARSE-RELATED DISORDERS; ARSL-RELATED DISORDER; arylsulfatase E deficiency; Brachytelephalangic Chondrodysplasia Punctata; CDPX1; chondrodystrophia calcificans congenita
Parent terms: is a X-linked recessive disease; is a chondrodysplasia punctata
Evidence codes: IEA electronic annotation

Associated genes (3):
- ebp (EBP, cholestenol delta-isomerase): implicated via orthology, IEA based on Ebp (Mmu)
- nsdhl (NAD(P) dependent 3-beta-hydroxysteroid dehydrogenase NSDHL): implicated via orthology, IEA based on Nsdhl (Mmu)
- arsh (arylsulfatase family member H): implicated via orthology, IEA based on ARSL (Hsa)
